Set: Galactosylceramide (d18:1/18:0)
Species: Homo sapiens
Database: Harmonizome dataset HMDB Metabolites of Enzymes
Link: http://www.hmdb.ca/metabolites/HMDB10709
Set type: metabolite
Association: protein-metabolite associations by manual literature curation
Measurement: association by literature curation

Genes (68):
- A4GALT (alpha 1,4-galactosyltransferase (P1PK blood group))
- ABCA7 (ATP binding cassette subfamily A member 7)
- ACER1 (alkaline ceramidase 1)
- ACER2 (alkaline ceramidase 2)
- ARSA (arylsulfatase A)
- ARSD (arylsulfatase D)
- ARSL (arylsulfatase L)
- ASAH1 (N-acylsphingosine amidohydrolase 1)
- ASAH2 (N-acylsphingosine amidohydrolase 2)
- ASAH2B (N-acylsphingosine amidohydrolase 2B)
- B3GALT5 (beta-1,3-galactosyltransferase 5)
- B3GNT5 (UDP-GlcNAc:betaGal beta-1,3-N-acetylglucosaminyltransferase 5)
- B4GALT6 (beta-1,4-galactosyltransferase 6)
- CD1A (CD1a molecule)
- CD1B (CD1b molecule)
- CD1C (CD1c molecule)
- CD1D (CD1d molecule)
- CD1E (CD1e molecule)
- CERS1 (ceramide synthase 1)
- CERS5 (ceramide synthase 5)
- CERT1 (ceramide transporter 1)
- CPTP (ceramide-1-phosphate transfer protein)
- ENPP7 (ectonucleotide pyrophosphatase/phosphodiesterase 7)
- GAL3ST1 (galactose-3-O-sulfotransferase 1)
- GALC (galactosylceramidase)
- GBA1 (glucosylceramidase beta 1)
- GBA2 (glucosylceramidase beta 2)
- GBGT1 (globoside alpha-1,3-N-acetylgalactosaminyltransferase 1 (FORS blood group))
- GLA (galactosidase alpha)
- GLTP (glycolipid transfer protein)
- GLTPD2 (glycolipid transfer protein domain containing 2)
- GM2A (ganglioside GM2 activator)
- GPAA1 (glycosylphosphatidylinositol anchor attachment 1)
- KLRB1 (killer cell lectin like receptor B1)
- LBP (lipopolysaccharide binding protein)
- NEU1 (neuraminidase 1)
- NEU2 (neuraminidase 2)
- NEU4 (neuraminidase 4)
- NPC2 (NPC intracellular cholesterol transporter 2)
- PIGA (phosphatidylinositol glycan anchor biosynthesis class A)
- PIGB (phosphatidylinositol glycan anchor biosynthesis class B)
- PIGC (phosphatidylinositol glycan anchor biosynthesis class C)
- PIGF (phosphatidylinositol glycan anchor biosynthesis class F)
- PIGG (phosphatidylinositol glycan anchor biosynthesis class G (EMM blood group))
- PIGH (phosphatidylinositol glycan anchor biosynthesis class H)
- PIGK (phosphatidylinositol glycan anchor biosynthesis class K)
- PIGL (phosphatidylinositol glycan anchor biosynthesis class L)
- PIGM (phosphatidylinositol glycan anchor biosynthesis class M)
- PIGN (phosphatidylinositol glycan anchor biosynthesis class N)
- PIGO (phosphatidylinositol glycan anchor biosynthesis class O)
- PIGP (phosphatidylinositol glycan anchor biosynthesis class P)
- PIGQ (phosphatidylinositol glycan anchor biosynthesis class Q)
- PIGS (phosphatidylinositol glycan anchor biosynthesis class S)
- PIGT (phosphatidylinositol glycan anchor biosynthesis class T)
- PIGU (phosphatidylinositol glycan anchor biosynthesis class U)
- PIGV (phosphatidylinositol glycan anchor biosynthesis class V)
- PIGW (phosphatidylinositol glycan anchor biosynthesis class W)
- PIGX (phosphatidylinositol glycan anchor biosynthesis class X)
- PIGY (phosphatidylinositol glycan anchor biosynthesis class Y)
- PIGZ (phosphatidylinositol glycan anchor biosynthesis class Z (Gwada blood group))
- PLEKHA8 (pleckstrin homology domain containing A8)
- PLEKHA8P1 (pleckstrin homology domain containing A8 pseudogene 1)
- SMPD1 (sphingomyelin phosphodiesterase 1)
- SMPD2 (sphingomyelin phosphodiesterase 2)
- SMPD3 (sphingomyelin phosphodiesterase 3)
- SMPD4 (sphingomyelin phosphodiesterase 4)
- UGCG (UDP-glucose ceramide glucosyltransferase)
- UGT8 (UDP glycosyltransferase 8)
